Transcription factor: PRDM11 (PR/SET domain 11)
Species: Homo sapiens
Database: TransmiR v3, ChIP-seq

Level 1: binding at a predicted promoter (37):
- hsa-mir-4434
- hsa-mir-642a
- hsa-mir-26b
- hsa-mir-4764
- hsa-mir-1296
- hsa-mir-564
- hsa-mir-4734
- hsa-mir-6734
- hsa-mir-648
- hsa-mir-4726
- hsa-mir-4323
- hsa-mir-12127
- hsa-mir-6881
- hsa-mir-3658
- hsa-mir-922
- hsa-mir-3188
- hsa-mir-1289-1
- hsa-mir-4754
- hsa-mir-4536-2
- hsa-mir-139
- hsa-mir-4795
- hsa-mir-3661
- hsa-mir-10522
- hsa-mir-628
- hsa-mir-3150a
- hsa-mir-10394
- hsa-mir-1843
- hsa-mir-6864
- hsa-mir-3193
- hsa-mir-2682
- hsa-mir-3155a
- hsa-mir-6865
- hsa-mir-3178
- hsa-mir-3121
- hsa-mir-4683
- hsa-mir-4536-1
- hsa-mir-4669

Level 2: binding at a promoter supported by high-throughput data (39):
hsa-mir-1233-1, hsa-mir-1233-2, hsa-mir-1277, hsa-mir-1294, hsa-mir-1343, hsa-mir-1539, hsa-mir-26a-2, hsa-mir-2909, hsa-mir-3135a, hsa-mir-3140, hsa-mir-3198-2, hsa-mir-3199-2, hsa-mir-3610, hsa-mir-3651, hsa-mir-3656, hsa-mir-3942, hsa-mir-4453, hsa-mir-4499, hsa-mir-4534, hsa-mir-4633, hsa-mir-4720, hsa-mir-548as, hsa-mir-577, hsa-mir-580, hsa-mir-625,
hsa-mir-6719, hsa-mir-6802, hsa-mir-6803, hsa-mir-6804, hsa-mir-6807, hsa-mir-6820, hsa-mir-6848, hsa-mir-92b, hsa-mir-941-1, hsa-mir-941-2, hsa-mir-941-3, hsa-mir-941-4, hsa-mir-941-5, hsa-mir-943
